5S class rRNA transcription by RNA polymerase III
Schizosaccharomyces pombe, Gene Ontology annotations

The synthesis of 5S ribosomal RNA (rRNA), or an equivalent rRNA, from a DNA template by RNA polymerase III (Pol III), originating at a type 1 RNA polymerase III promoter.

Identifier: GO:0042791
Synonyms: 5S rRNA transcription
Parent terms: is a transcription by RNA polymerase III; is a rRNA transcription
Aspect: biological process
Evidence codes: IBA biological aspect of ancestor

Genes annotated directly (3):
- sfc3 (transcription factor TFIIIC subunit Sfc3): involved in, IBA
- sfc1 (transcription factor TFIIIC subunit Sfc1): involved in, IBA
- sfc6 (transcription factor TFIIIC subunit Sfc6): involved in, IBA
